Phenotype: Myofiber disarray
Species: Homo sapiens
Database: Human Phenotype Ontology gene annotations
Description: A nonparallel arrangement of cardiac myocytes.
Identifier: HP:0031318
Synonyms: Myocardial fiber disarray; Myocardial fibre disarray
Parent terms: is a Abnormal myocardium morphology

Genes with this phenotype in their diseases (10):
- MYBPC3 (myosin binding protein C3): hypertrophic cardiomyopathy 4 (OMIM:115197, 2/2)
- SMPX (small muscle protein X-linked): myopathy, distal, 7, adult-onset, X-linked (OMIM:301075, 3/7)
- PRKAG2 (protein kinase AMP-activated non-catalytic subunit gamma 2): hypertrophic cardiomyopathy 6 (OMIM:600858)
- VCL (vinculin): hypertrophic cardiomyopathy 15 (OMIM:613255, 2/2)
- LMOD2 (leiomodin 2): cardiomyopathy, dilated, 2G (OMIM:619897, 1/1)
- MYL2 (myosin light chain 2): myopathy, myofibrillar, 12, infantile-onset, with cardiomyopathy (OMIM:619424, 11/11)
- PPP1R13L (protein phosphatase 1 regulatory subunit 13 like): arrhythmogenic cardiomyopathy with variable ectodermal abnormalities (OMIM:620519, 1/2)
- TPM2 (tropomyosin 2): congenital myopathy 23 (OMIM:609285, 2/7)
- SCO2 (synthesis of cytochrome C oxidase 2): cardioencephalomyopathy, fatal infantile, due to cytochrome c oxidase deficiency 1 (OMIM:604377, 1/3)
- ACTN2 (actinin alpha 2): dilated cardiomyopathy 1AA (OMIM:612158, 1/2)

Genes in whose patients this phenotype was looked for and not seen (2):
- TNNI3 (troponin I3, cardiac type): dilated cardiomyopathy 2A (OMIM:611880, 0/1)
- ACTC1 (actin alpha cardiac muscle 1): dilated cardiomyopathy 1R (OMIM:613424, 0/2)
